Gene set: cardiac muscle cell development
Species: Homo sapiens
Database: Harmonizome dataset GO Biological Process Annotations 2023
Description: The process whose specific outcome is the progression of a cardiac muscle cell over time, from its formation to the mature state. (Gene Ontology, GO_0055013)
Link: http://amigo.geneontology.org/amigo/term/GO_0055013
Set type: biological process
Association: gene-biological process associations from curated gene annotations
Measurement: association by literature curation

Genes (27):
OBSL1 MYL2 PDLIM5 BMP10 LRRC27 MYH11 HEY2 CXADR CSRP3 LRRC10 PDGFRA TCAP ADPRHL1 SORBS2 FHOD3 NKX2-5 SLC8A1 TTN PDGFRB ALPK2 MYH6 ACTC1 ASB2 ALPK3 NKX2-6
VEGFA MYLK3
